PFOCR Pathways 2023
Organism: Homo sapiens
Source: Enrichr
Each entry lists genes read from a pathway figure of a published paper.

PMC4211543 F1: SRC, CDH1, MBP, FYN, EGFR, BACE1
PMC7690676 F2: BCL9, CDK6, CDH1, E2F1, ATG7, MMP21
PMC7693908 F1: RGS5, RGS4, VHL, ADO, KDM6A, KDM5A
PMC4551270 F6: FH, POR, ALB, HBD, FADD, LORICRIN
PMC5948853 F8: TGFB1, SMAD4, SMAD7, JAK1, JAK2
PMC6959903 F6: ANLN, CENPF, CCNB2, TOP2A, KLF1, CDK1
PMC6784827 F1: AIM2, SYK, PKN1, NLRP3, PKN2
PMC7192953 F3: RAD51, PARP1, MRE11, ATM, BRCA1, BRCA2, RAD50
PMC7497778 F2: USP7, CAT, IRF3, TRADD, ASL, TRAF3, TNF, TRAF2
PMC6305747 F2: CRP, C5, FH, TCN1, PTX3, CP, FLNB, C3
PMC7016888 F4: NRP1, FOXC1, SOX18, HEY2, HEY1, PROX1, ETV1, EPHB4
PMC6507908 F9: AR, CYP17A1, FSHR, NR2F2, VCAM1, CYP19A1
PMC7325056 F10: AANAT, DDC, MAOB, MAOA, ASMT, AOX1
PMC7699596 F3: TSC2, ULK1, TSC1, MTOR, RAF1
PMC7827558 F1: BCL6, RPL26, CDYL, SIRT1, SRSF7
PMC7290425 F2: RAB21, HSF1, HSF2, ALG3, HSF4, IER5, HIF1A
PMC7857022 F1: BCR, RHEB, PLP2, PTEN, TSC2, TSC1, KRAS, PDK1
PMC4066235 F3: BAX, PTEN, KRAS, PDK1, EGFR, MCL1
PMC7210406 F7: CXCL12, NCOR1, HDAC3, CXCR4, ARNT, AHR, ACKR3, IDO1
PMC7457231 F5: SMAD3, SOX4, SMAD2, SMAD4, CDH1, KLF5
PMC8042267 F4: IL17A, IL23R, IL17F, IL12RB2, IL12RB1
PMC8005985 F5: FIS1, YAP1, PHB2, DACH1, DNMT3A, CRIP2, MCM3
PMC6232290 F2: TGFB1, IL4, IL13, STAT6, JAK1, IL13RA1, IL13RA2
PMC7059188 F2: TGFB1, SMAD3, SMAD2, CD63, SMAD4, TIMP1
PMC4325379 F1: TYRP1, KIT, DCT, MITF, SOX10, TYR
PMC7356240 F1: CD74, CXCR2, CXCR4, MIF, MMP9, CD44
PMC7174595 F1: BAD, MAK, BAX, CASP3, LPA, C3
PMC3128635 F1: IRS1, BAD, PTEN, TSC2, GRB2, RICTOR, PDK1, MTOR
PMC7097917 F1: PSAT1, SHMT2, SHMT1, PHGDH, PSPH
PMC6950573 F2a: EDA, RPIA, RPE, GIP, TKT
PMC6978796 F3: USP15, CDK5, PARP1, USP35, CD38, USP30, OPTN
PMC7528551 F2: CHPT1, CHKA, AGPS, CEPT1, PEMT
PMC7063406 F2: GUCY2C, MYD88, IL6, CAT, TTC7A, IL16, TNF, EGFR
PMC3460238 F1b: CD59B, MBP, CD59, CP, CD46, CD55, C3, CD55B
PMC7519545 F1: MYD88, ABCA1, APOA1, SCAP, MERTK, TLR4
PMC7664215 F2: SRC, MMP2, STAT3, RAC1, MMP9
PMC8054134 F4: IDH1, IDH2, ME1, ME3, PRODH
PMC7313089 F2: MAVS, TBK1, IRF3, CGAS, CGA, TANK
PMC7322524 F1: GSDMD, AIM2, TBK1, IRF3, CGAS
PMC4706689 F2: STAT5B, IL10RB, STAT4, IL10RA, TNF, BLVRB, BLVRA
